GOBP_PHOSPHATIDYLETHANOLAMINE_CATABOLIC_PROCESS
Mus musculus, MSigDB 2026.2.Mm, GO biological process

phosphatidylethanolamine catabolic process

Exact source: GO:0046338

Members (5):
Pla2g15, Pnpla8, Plb1, Pemt, Pla2g6
